# organelle fission (GO:0048285)

Organism: Caenorhabditis elegans
Source: WormEnrichr library GO Biological Process 2018
Set type: genes annotated to a Gene Ontology biological process

Genes (12):
mtp-18 drp-1 eat-3 fis-2 gld-3 tbg-1 fis-1 rme-1 prx-11 amph-1 dyn-1 bub-1
